Organism: Xenopus laevis
Source: Gene Ontology annotations
Aspect: biological process
Evidence codes: IEA electronic annotation

Genes annotated directly (2):
- dut.L (deoxyuridine triphosphatase L homeolog): acts upstream of or within, IEA
- dut.S (deoxyuridine triphosphatase S homeolog): acts upstream of or within, IEA

Further genes annotated to more specific terms (6):
cmpk2.L, cmpk2.S, dtymk.S, nme3.L, nme3.S, tyms.L

GO term: pyrimidine deoxyribonucleotide biosynthetic process
The chemical reactions and pathways resulting in the formation of a pyrimidine deoxyribonucleotide, a compound consisting of nucleoside (a pyrimidine base linked to a deoxyribose sugar) esterified with a phosphate group at either the 3' or 5'-hydroxyl group of the sugar.
Identifier: GO:0009221
Synonyms: pyrimidine deoxyribonucleotide anabolism; pyrimidine deoxyribonucleotide biosynthesis; pyrimidine deoxyribonucleotide formation; pyrimidine deoxyribonucleotide synthesis
Parent terms: is a pyrimidine nucleotide biosynthetic process; is a pyrimidine deoxyribonucleotide metabolic process; is a 2'-deoxyribonucleotide biosynthetic process
Child terms with annotated genes: dUMP biosynthetic process (2); dTMP biosynthetic process (1); dTDP biosynthetic process (3); dTTP biosynthetic process (3)
